Organism: Mus musculus
Source: Gene Ontology annotations
Aspect: molecular function
Evidence codes: IBA biological aspect of ancestor; IDA direct assay; IEA electronic annotation; IMP mutant phenotype; ISO sequence orthology; ISS sequence or structural similarity

Genes annotated directly (33):
- Cpsf1 (cleavage and polyadenylation specific factor 1): enables, IEA; ISO
- Cpeb2 (cytoplasmic polyadenylation element binding protein 2): enables, IDA PMID:18752464
- Tial1 (Tia1 cytotoxic granule-associated RNA binding protein-like 1): enables, IDA PMID:10921895; IBA; IEA
- Elavl2 (ELAV like RNA binding protein 2): enables, IBA
- Mir466l (microRNA 466l): enables, IDA PMID:20410487
- Nudt21 (nudix hydrolase 21): enables, ISS; IBA; IEA; ISO
- Ilf3 (interleukin enhancer binding factor 3): enables, ISS; IEA
- Zfp36l3 (zinc finger protein 36, C3H type-like 3): enables, IDA PMID:15814898; IBA; IEA
- Apobec1 (apolipoprotein B mRNA editing enzyme, catalytic polypeptide 1): enables, IDA (has input Ptgs2) PMID:15480992
- Tia1 (cytotoxic granule-associated RNA binding protein 1): enables, IDA PMID:10921895; IBA; IEA
- Rbms3 (RNA binding motif, single stranded interacting protein): enables, IEA; ISO
- Elavl1 (ELAV like RNA binding protein 1): enables, IDA PMID:17288565; IDA PMID:17971298; ISS; IBA; 3 more
- Zc3h12a (zinc finger CCCH type containing 12A): enables, IDA PMID:19322177
- Exosc4 (exosome component 4): enables, IEA
- Exosc9 (exosome component 9): enables, IBA; IEA
- Hnrnpd (heterogeneous nuclear ribonucleoprotein D): enables, ISO
- Zfp36 (zinc finger protein 36): enables, IDA PMID:10330172; IDA PMID:11533235; IDA PMID:15814898; IDA PMID:17288565; 7 more
- Ago2 (argonaute RISC catalytic subunit 2): enables, IEA; ISO
- Elavl4 (ELAV like RNA binding protein 4): enables, ISS; IBA; IEA; ISO
- Dhx36 (DEAH-box helicase 36): enables, ISS; IEA; ISO
- Rbm24 (RNA binding motif protein 24): enables, ISS; IEA; ISO
- Cpeb3 (cytoplasmic polyadenylation element binding protein 3): enables, IDA PMID:17024188
- Hnrnpa0 (heterogeneous nuclear ribonucleoprotein A0): enables, IDA PMID:12456657; IEA
- Zfp36l1 (zinc finger protein 36, C3H type-like 1): enables, IDA PMID:20622884; IDA PMID:22701344; IDA PMID:24733888; IMP PMID:27102483; 4 more
- Arid5a (AT-rich interaction domain 5A): enables, ISS; IEA; ISO
- Exosc8 (exosome component 8): enables, IBA; IEA
- Elavl3 (ELAV like RNA binding protein 3): enables, IDA PMID:10734193; IBA; IEA
- Zfp36l2 (zinc finger protein 36, C3H type-like 2): enables, IDA PMID:20622884; IDA PMID:22367205; IDA PMID:22701344; IDA PMID:23748442; 3 more
- Mex3d (mex3 RNA binding family member D): enables, ISS (has input UniProtKB:P10415); ISO
- Khsrp (KH-type splicing regulatory protein): enables, ISS; ISO
- Cpeb1 (cytoplasmic polyadenylation element binding protein 1): enables, IDA PMID:18752464
- Fxr1 (FMR1 autosomal homolog 1): enables, IDA (part of negative regulation of tumor necrosis factor production; has input Tnf) PMID:15548538; IDA (has input UniProtKB:P23819; part of negative regulation of translation) PMID:25456134; ISS; IEA; 1 more
- Exosc7 (exosome component 7): enables, IBA

GO term: mRNA 3'-UTR AU-rich region binding
Binding to a region containing frequent adenine and uridine bases within the 3' untranslated region of a mRNA molecule or in pre-mRNA intron. The ARE-binding element consensus is UUAUUUAUU. ARE-binding proteins control the stability and/or translation of mRNAs.
Identifier: GO:0035925
Synonyms: adenylate/uridylate-rich element binding; mRNA 3'-UTR adenylate/uridylate-rich element binding
Parent terms: is a mRNA 3'-UTR binding
